Organism: Mus musculus
Source: Gene Ontology annotations
Aspect: molecular function
Evidence codes: IBA biological aspect of ancestor; IDA direct assay; IEA electronic annotation; ISO sequence orthology; ISS sequence or structural similarity

Genes annotated directly (7):
- Nedd4 (neural precursor cell expressed, developmentally down-regulated 4): enables, IDA PMID:10037602
- Pin1 (peptidyl-prolyl cis/trans isomerase, NIMA-interacting 1): enables, ISO
- Pin1rt1 (peptidyl-prolyl cis/trans isomerase, NIMA-interacting 1, retrogene 1): enables, ISO
- Sfn (stratifin): enables, ISS; IEA; ISO
- Ywhab (tyrosine 3-monooxygenase/tryptophan 5-monooxygenase activation protein, beta polypeptide): enables, IEA; ISO
- Ywhae (tyrosine 3-monooxygenase/tryptophan 5-monooxygenase activation protein, epsilon polypeptide): enables, IBA; IEA; ISO
- Ywhaz (tyrosine 3-monooxygenase/tryptophan 5-monooxygenase activation protein, zeta polypeptide): enables, ISS; IEA; ISO

Further genes annotated to more specific terms (5):
- Leo1 (Leo1, Paf1/RNA polymerase II complex component)
- Scaf4 (SR-related CTD-associated factor 4)
- Rtf1 (RTF1, Paf1/RNA polymerase II complex component)
- Pcif1 (phosphorylated CTD interacting factor 1)
- Scaf8 (SR-related CTD-associated factor 8)

GO term: phosphoserine residue binding
Binding to a phosphorylated serine residue within a protein.
Identifier: GO:0050815
Parent terms: is a protein phosphorylated amino acid binding
Child terms with annotated genes: RNA polymerase II C-terminal domain phosphoserine binding (5)
